MAPKAPK5 (MAPK activated protein kinase 5)
Homo sapiens, KEA3, PIPs library

Content: binding partners predicted by PIPs

Interacting proteins (22):
CFL1, CFL2, CNN2, DSTN, DUSP1, DUSP16, DUSP2, DUSP4, DUSP6, EEF1A1, FOS, FOSL2, GSN, MAPK3, PLD2, PSMA4, PSMA6, PSMA7, RAC2, RAD23A, RAD23B, SMC1A
